normal alpha,alpha-trehalase activity during cellular response to nutrient
Schizosaccharomyces pombe, PomBase single-locus phenotype annotations

A molecular function phenotype in which the observed rate of alpha,alpha-trehalase activity is normal (i.e. indistinguishable from wild type) during a cellular response to nutrient.

Identifier: FYPO:0003266
Synonyms: normal alpha,alpha-trehalase activity in response to nutrient; normal neutral trehalase activity during cellular response to nutrient
Parent terms: is a normal alpha,alpha-trehalase activity

Genes whose perturbation gives this phenotype (1):
- pka1 (cAMP-dependent protein kinase catalytic subunit Pka1): pka1delta (deletion, Enzyme assay data) PMID:9245826
